adult Malpighian tubule Type II cell
Drosophila melanogaster, FlyBase phenotype annotations (phenotypic class, or the anatomical structure affected)

Type II cell of the adult Malpighian tubule. These cells are found only in the upper tubule (initial, transitional and main segments) (Wang and Spradling, 2020). These cells show a bar-shaped morphology in the initial and transitional segments and stellate-shaped morphology in the main segment (Denholm et al., 2013).

Identifier: FBbt:00005736
Parent terms: is a adult specialized Malpighian tubule cell; is a Malpighian tubule Type II cell; part of adult upper Malpighian tubule

Genes whose perturbation gives this phenotype (3):
- byn (brachyenteron): byn<5> PMID:12814552
- hbs (hibris): hbs<361> PMID:12814552
- sna (snail): sna<18> PMID:12814552
